Compound: CTOP
Species: Homo sapiens
Database: Probes & Drugs

Targets (4):
- MC1R (melanocortin 1 receptor): biochemical pActivity 7.0
- OPRD1 (opioid receptor delta 1): biochemical pActivity 4.87
- OPRK1 (opioid receptor kappa 1): biochemical pActivity 4.83
- OPRM1 (opioid receptor mu 1): antagonist; biochemical pActivity 9.7
